SKIL (SKI like proto-oncogene)
Homo sapiens, ChEA3 tissue library, brain

Content: genes co-expressed with the factor in samples of this tissue

Co-expressed genes (300):
TMEM33, CSNK1A1, RO60, ETNK1, PTBP2, PTEN, MRPL42, MAP1B, PPP1CB, EIF4E, DPYSL2, SOX11, CNOT9, SBNO1, SRSF6, TGFBR1, CHD9, TOR1AIP2, LCLAT1, TRA2A, KCNE4, CFAP69, BAZ2B, ARID2, TBL1XR1,
RP11-749H20.3, STRN3, PPIP5K2, EIF2S3, ZNF286A, THUMPD1, BAG4, PAFAH1B2, KMT2E, TECRL, LDHAL6CP, ANKRD10, SET, PDE6A, MIER1, NHSL1, PAN3, TP53BP1, TMEM41B, TLK1, HTN1, KLHL28, CAPZA1, WNK3, SLFN12L,
BCL11A, AKR1B15, SEC22B, FAM171B, SLC5A1, CASP2, AL365202.1, MDM4, ACSM2A, BTF3L4, TBC1D32, ZNF451, MAPK1IP1L, ALG10B, TSC22D2, CYSLTR1, MTPAP, PABPC1P11, SHPRH, IGDCC4, C6orf62, OCLN, TIGD1, TEX35, TMEM182,
ACVR2B, ACSM2B, NXNL2, AGO1, PCMTD1, RP11-157L3.11, ASB3, IYD, C9orf72, ZNF121, POT1, DAAM1, MARCHF6, POGLUT1, DCUN1D1, GCSAML, WTAP, FAM76A, TNFRSF9, TOB1, STON2, SOX4, FNIP1, SYT14, SLC30A7,
ZNF518B, TPH2, CXADR, IKZF3, APELA, SLX4IP, ALPK1, UBA6, C1orf56, INO80D, ARHGAP15, UBR2, EYS, SNX29P2, PHIP, PDS5B, INSL6, HTN3, SPATA6L, ARF6, AP002962.1, OPRM1, FAM117B, CCDC169, KIR3DX1,
PCDHA4, MCOLN3, PPP6R3, ZFX, ENAH, GALR1, TCAF2, LIN7C, SAR1A, RP11-153M7.3, POU5F2, LCOR, ZBTB10, ELOVL6, RIN2, ARRDC3, IAH1, RAD52, ADNP, TNRC6B, GPATCH2, POTEC, UGT2A1, PTPN7, RC3H1,
SLC39A10, ZNF286B, CTD-2554C21.2, RP11-484L7.2, SUGT1, RSPRY1, ADRB3, NUDT19, SULT1B1, ORC4, PHC3, FGD4, TIA1, ZNF292, DCUN1D4, HSBP1, BROX, LHFPL5, TRPM7, RP11-113D6.10, SINHCAF, MARCKSL1P2, EPHA1, HSD17B2, SLC30A2,
MAP2K6, EPPIN, TTC39C, PARP15, OLA1P3, HELB, MEIOC, MIDEAS, SRP9, RP11-455G16.1, ACSM3, CCL28, MARCKS, LIX1, UBE4A, UBE2W, ANP32E, GTF2IP7, ZNF562, ANGPT4, GGT6, TMEM209, ZFP42, PCBP2P3, UBE2G1,
DELEC1, NIBAN3, LINC02898, AC008072.1, RBPJ, RP11-526A4.1, ZNF254, AEBP2, SAR1B, RP11-307A17.2, ADH4, TULP4, LYZL6, SENP5, CHP1, SUMF1, GNAI3, ASB4, ZNF638, CREB1, PDCD4, GADL1, TMTC3, CPN2, TCF23,
KLRK1, CBX5, AASS, SLC22A25, KDM5B, LRRC74B, ZC3H11D, INTS6, RP11-460G11.2, SRSF10, CBR4, TMPRSS4, CABP4, HNRNPH1, TBC1D24, ACER1, RP11-568K15.1, RGPD5, AMD1P4, MORC1, PAPOLA, BNIP3L, ANKLE1, RP11-490K7.4, OR51B3P,
MYLK3, STMN1, DYNAP, CLN5, MPHOSPH9, SERPINA10, FBXO48, KANSL1L, THRAP3, CORIN, ANKRD36BP2, UGGT2, C4BPB, LYL1, RP11-453N18.1, KLHL7, HCAR1, SLFN13, RNF217, GPBP1, MTF2, F2RL3, CEP95, ZNF532, KIAA2012,
TMEM212, TOGARAM2, OR7D2, GDAP2, ITGA6, ZNF124, DCLRE1C, DDX3X, MYOM3, SLC22A9, WDPCP, KYNU, RP5-1000K24.2, YWHAZ, NFIA, PUS7L, RP11-500M8.7, PIAS1, MIR1915HG, TRAPPC3L, CYSLTR2, SHISAL2A, CASP14, SLC35F1, TBC1D8B
